Organism: Homo sapiens
Source: Harmonizome dataset Klijn et al., Nat. Biotechnol., 2015 Cell Line Gene Mutation Profiles
Set type: cell line
Association: gene-cell line associations by mutation of gene in cell line
Measurement: single nucleotide polymorphism by microarray

Genes (87):
- ANGEL2 (angel homolog 2)
- ARL1 (ARF like GTPase 1)
- ATG2A (autophagy related 2A)
- ATP2B1 (ATPase plasma membrane Ca2+ transporting 1)
- AXDND1 (axonemal dynein light chain domain containing 1)
- BROX (BRO1 domain and CAAX motif containing)
- CCT7 (chaperonin containing TCP1 subunit 7)
- CD2BP2 (CD2 cytoplasmic tail binding protein 2)
- CDC42BPB (CDC42 binding protein kinase beta)
- CNPY4 (canopy FGF signaling regulator 4)
- DHCR7 (7-dehydrocholesterol reductase)
- DNPEP (aspartyl aminopeptidase)
- DYNC1H1 (dynein cytoplasmic 1 heavy chain 1)
- EHMT2 (euchromatic histone lysine methyltransferase 2)
- ELMO3 (engulfment and cell motility 3)
- ENTPD2 (ectonucleoside triphosphate diphosphohydrolase 2)
- ERP29 (endoplasmic reticulum protein 29)
- FA2H (fatty acid 2-hydroxylase)
- GALNT2 (polypeptide N-acetylgalactosaminyltransferase 2)
- GANAB (glucosidase II alpha subunit)
- GOLGB1 (golgin B1)
- GRB14 (growth factor receptor bound protein 14)
- GTPBP2 (GTP binding protein 2)
- HMGXB3 (HMG-box containing 3)
- HMMR (hyaluronan mediated motility receptor)
- HUWE1 (HECT, UBA and WWE domain containing E3 ubiquitin protein ligase 1)
- IKBIP (IKBKB interacting protein)
- IMMP2L (inner mitochondrial membrane peptidase subunit 2)
- KMT2D (lysine methyltransferase 2D)
- KRAS (KRas proto-oncogene, GTPase)
- LGMN (legumain)
- LRTOMT (leucine rich transmembrane and O-methyltransferase domain containing)
- MAP2K7 (mitogen-activated protein kinase kinase 7)
- MBIP (MAP3K12 binding inhibitory protein 1)
- METTL22 (methyltransferase 22, Kin17 lysine)
- MKS1 (MKS transition zone complex subunit 1)
- MRM1 (mitochondrial rRNA methyltransferase 1)
- MSL3 (MSL complex subunit 3)
- MTA3 (metastasis associated 1 family member 3)
- MTFMT (mitochondrial methionyl-tRNA formyltransferase)
- MUC2 (mucin 2, oligomeric mucus/gel-forming)
- MYH14 (myosin heavy chain 14)
- NBAS (NBAS subunit of NRZ tethering complex)
- NEO1 (neogenin 1)
- NOLC1 (nucleolar and coiled-body phosphoprotein 1)
- NOXO1 (NADPH oxidase organizer 1)
- NUSAP1 (nucleolar and spindle associated protein 1)
- OSER1 (oxidative stress responsive serine rich 1)
- PHF1 (PHD finger protein 1)
- PI4KB (phosphatidylinositol 4-kinase beta)
- PIAS3 (protein inhibitor of activated STAT 3)
- PICALM (phosphatidylinositol binding clathrin assembly protein)
- PJA2 (praja ring finger ubiquitin ligase 2)
- PLEKHM1 (pleckstrin homology and RUN domain containing M1)
- PLPP1 (phospholipid phosphatase 1)
- POLR2B (RNA polymerase II subunit B)
- PPM1G (protein phosphatase, Mg2+/Mn2+ dependent 1G)
- PRMT2IP (PRMT2 interacting protein)
- RIOK1 (RIO kinase 1)
- RNASET2 (ribonuclease T2)
- RPS6KA2 (ribosomal protein S6 kinase A2)
- RUNX2 (RUNX family transcription factor 2)
- SEC16A (SEC16 homolog A, endoplasmic reticulum export factor)
- SERPINB5 (serpin family B member 5)
- SERPINE2 (serpin family E member 2)
- SIN3A (SIN3 transcription regulator family member A)
- SLCO1B3 (solute carrier organic anion transporter family member 1B3)
- SMAD4 (SMAD family member 4)
- SRSF4 (serine and arginine rich splicing factor 4)
- SSU72 (SSU72 homolog, RNA polymerase II CTD phosphatase)
- STT3B (STT3 oligosaccharyltransferase complex catalytic subunit B)
- SUMF1 (sulfatase modifying factor 1)
- TGIF2 (TGFB induced factor homeobox 2)
- TGOLN2 (trans-golgi network protein 2)
- TIGAR (TP53 induced glycolysis regulatory phosphatase)
- TMPO (thymopoietin)
- TXNDC5 (thioredoxin domain containing 5)
- USP36 (ubiquitin specific peptidase 36)
- VIRMA (vir like m6A methyltransferase associated)
- VWA8 (von Willebrand factor A domain containing 8)
- WIPI2 (WD repeat domain, phosphoinositide interacting 2)
- WIZ (WIZ zinc finger)
- WNK4 (WNK lysine deficient protein kinase 4)
- XPOT (exportin for tRNA)
- ZNF267 (zinc finger protein 267)
- ZNF75A (zinc finger protein 75A)
- ZNRF3 (zinc and ring finger 3)

Set: SW 948
